# EPHEDRINE SULFATE

Organism: Homo sapiens
Source: Harmonizome dataset DGIdb Drug Targets 2026
Set type: drug
Association: protein-drug associations by data aggregation and curation
Measurement: association by data aggregation

Genes (15):
- ADRB3 (adrenoceptor beta 3)
- ADRA2B (adrenoceptor alpha 2B)
- ADRA1B (adrenoceptor alpha 1B)
- ADRA1D (adrenoceptor alpha 1D)
- MPHOSPH8 (M-phase phosphoprotein 8)
- ADRA2A (adrenoceptor alpha 2A)
- ADRA2C (adrenoceptor alpha 2C)
- ADRB1 (adrenoceptor beta 1)
- ADRA1A (adrenoceptor alpha 1A)
- ADRB2 (adrenoceptor beta 2)
- POLB (DNA polymerase beta)
- HPGD (15-hydroxyprostaglandin dehydrogenase)
- KDM4E (lysine demethylase 4E)
- ALDH1A1 (aldehyde dehydrogenase 1 family member A1)
- EHMT2 (euchromatic histone lysine methyltransferase 2)

Link: https://dgidb.org/results?searchType=drug&searchTerms=EPHEDRINE SULFATE
